Adrenomedullin (ADM)
Therapeutic Target Database, clinical trial target

Gene: ADM
Synonyms: AM; ADM
Class: Adrenomedullin
Function: AM and PAMP are potent hypotensive and vasodilatator agents. Numerous actions have been reported most related to the physiologic control of fluid and electrolyte homeostasis. In the kidney, am is diuretic and natriuretic, and both am and pamp inhibit aldosterone secretion by direct adrenal actions. In pituitary gland, both peptides at physiologically relevant doses inhibit basal ACTH secretion. Both peptides appear to act in brain and pituitary gland to facilitate the loss of plasma volume, actions which complement their hypotensive effects in blood vessels.

Drugs by highest clinical status
Phase 2: BAY1097761
